Transcription factor: ZNF705E (zinc finger protein 705E, pseudogene)
Species: Homo sapiens
Database: ChEA3 tissue library, hematopoietic
Content: genes co-expressed with the factor in samples of this tissue

Co-expressed genes (300):
CTD-2165H16.3, RP11-532F6.2, DDX23, RP11-802O23.4, PMS2P6, NTMT1, COL6A4P2, DIAPH2, METTL22, TNPO1P3, ITGA5, CH17-264B6.3, AF213884.1, TRIB1, USO1, COX19, LIG3, ZNF705B, CLSPN, LTB4R2, BAZ1B, ZNF705G, RP11-371E8.4, CACHD1, RP11-347H15.3,
USP14, TMF1, ARFGAP2, RP11-441M10.1, ASB14, PMS2P7, RAB5IF, NAA16, ANKRD36, INTS4P1, EEF1B2P3, RP11-113K21.1, DEDD, RP11-730A19.7, RBBP6, POLG, TLE3, SEC23IP, DCAF4L1, CDC25A, RP11-1252D15.1, FAM133B, RP11-318G8.2, METAP1, RPS6KA1,
CREBBP, DCAF8, RRAGD, MPV17, SYT1, ACAD11, NME4, VPS26A, SPC24, PRIMPOL, CRYBG1, GMNN, SDR42E1, CMAHP, CHERP, GALM, SCN1A, MMS22L, CELF1, RP11-313P13.4, CLPX, RP11-98J23.1, ATP10A, XXBAC-BPG34I8.3, TMOD3,
STK33P1, RP5-867C24.1, RASA2, SCMH1, MKNK1, SH3D19, SIAH1, FBXO33, GTF2H2C_2, C16orf89, ELP6, AC100821.1, DCDC2, DYNLT1, HDAC9, PROX1, RBM22P12, CNEP1R1, KRT18P51, APOOL, TBC1D22A, RYKP1, CHKB, KIF13B, KRTAP5-8,
TMEM161B, TBP, RB1CC1, OLAH, PSMB10, ZDHHC5, G6PC1, GNL1, MMS19, TMEM245, ZNF526, CKM, KRIT1, AC066692.3, YARS1, RP11-178L8.1, INSYN2A, RP1-121G13.3, LRRC37A4P, RP11-272G22.2, SKIC2, SULT1E1, RP11-114N19.5, IFT88, DDX11,
MED28P8, PHB1P13, RP11-275I14.2, STING1, ALDH16A1, LCOR, RP11-848G14.5, TTLL3, RANBP17, VDAC1P8, RP11-90D4.4, RPL22P19, TMEM126B, SLC15A5, AC009961.2, GBF1, ST8SIA3, CTD-2014N11.1, HMGB1P35, HEATR3, RASSF7, ICOSLG, FSTL4, ZSCAN29, RNF40,
CTD-3092A11.1, KCNQ3, RPS6P2, BIRC5, SMAD7, RP11-624D20.1, GDPD2, AC006042.8, RP11-1396O13.13, POLE, ABHD12B, KCTD6, RP11-762H8.2, ADGB, LINC03042, SLCO3A1, CYP4X1, C4orf51, TRDMT1, SPX, AC007394.3, CENPU, DAGLA, SERPINE3, OR4F13P,
ACBD4, RP11-325L12.3, HMGB1P41, SUV39H2, MACROD2, PRR13P7, MPP2, CPM, PGK2, DHX32, GRB14, RGPD1, TADA3, RP11-8H2.1, TRIM54, SERPINB11, COX6CP12, RP11-641A6.5, TUBB4A, PIGN, IDI2, TRAPPC10, LRPPRC, NTN5, RSRC1,
CH17-64J14.4, NT5C, CCSER2, S1PR2, REST, MTCO1P19, RNASE13, NIPAL1, SLC6A11, ZNF527, RASEF, CCDC160, RAB42, AP000344.4, SLC22A9, TNIP1, STRN3, AC018867.1, SPPL2A, LRTM3, ARHGAP21, AP1M2, RP11-5G18.2, GPR137B, POLB,
NCAPH2, BMS1P21, TNFRSF13C, PSMC1, IKZF4, NADSYN1, LARS2, GATAD2B, RP11-384L8.2, KAT2A, LDHC, TIMP2, SCRN3, C1S, MIER1, TTC17, GNGT1, INTS7, ERV3-1, E4F1, MAF1, FNIP2, TRIM35, TSHZ2, TMEM130,
VPS33B, PAM, CIMIP2A, SNRPB, RPSAP57, MUC15, PARD6G, GSKIP, CSPP1, RP11-507M3.1, GTF3C2, HRH4, PEBP1P3, APOOP5, FAHD2CP, SLC27A1, COL8A2, ADARB1, MDS2, ALMS1P1, C1QTNF3, NISCH, ANKDD1A, HDHD5, COL11A2P1,
PEF1, TRBJ2-1, GABRA3, CDON, TFAP2E, SOWAHC, ANKS4B, SERTAD2, RP11-495P10.9, FBXO40, RP11-383G6.4, CTCF, AP000347.2, SLC7A14, BRD9, RP11-613H2.2, PHB1P9, TEX10, BLTP3B, COX4I1, PRSS29P, QRICH2, B3GLCT, DNAJC21, HSPE1P3
